# thromboxane A2 signaling pathway

Organism: Bos taurus
Source: Gene Ontology annotations
Aspect: biological process
Evidence codes: IEA electronic annotation

A G protein-coupled receptor signaling pathway initiated by thromboxane A2 binding to its receptor on the surface of a target cell, and ending with the regulation of a downstream cellular process, e.g. transcription.

Genes annotated directly (1):
- TBXA2R (thromboxane A2 receptor): involved in, IEA

Identifier: GO:0038193
Synonyms: TXA(2) receptor signaling; TXA2 signaling
Parent terms: is a G protein-coupled receptor signaling pathway
